Organism: Rattus norvegicus
Source: Alliance of Genome Resources disease annotations
Evidence codes: IEP expression pattern

Associated genes (1):
- Ptger2 (prostaglandin E receptor 2): marker, IEP PMID:29982796

Disease: secondary hyperparathyroidism of renal origin
Identifier: DOID:12465
Synonyms: hyperparathyroidism due to renal insufficiency
Parent terms: is a secondary hyperparathyroidism; is a kidney disease
